Gene list: 15572690-SuppTable3
Species: Homo sapiens
Database: Harmonizome dataset GeneSigDB Published Gene Signatures
Study: PMID:15572690
Link: http://genesigdb.org/genesigdb/signaturedetail.jsp?signatureId=15572690-SuppTable3
Set type: PubMedID
Association: gene-PubMedID associations by PubMedID of publication reporting gene signature
Measurement: association by data aggregation

Genes (59):
- RPL37 (ribosomal protein L37)
- PLS3 (plastin 3)
- SRP14 (signal recognition particle 14)
- FLII (FLII actin remodeling protein)
- MICOS13 (mitochondrial contact site and cristae organizing system subunit 13)
- PSMC3 (proteasome 26S subunit, ATPase 3)
- GOSR2 (golgi SNAP receptor complex member 2)
- SNORD35B (small nucleolar RNA, C/D box 35B)
- CAPRIN1 (cell cycle associated protein 1)
- ERO1B (endoplasmic reticulum oxidoreductase 1 beta)
- PDCD4 (programmed cell death 4)
- API5 (apoptosis inhibitor 5)
- HINFP (histone H4 transcription factor)
- PTPN9 (protein tyrosine phosphatase non-receptor type 9)
- SBNO1 (strawberry notch homolog 1)
- PEX2 (peroxisomal biogenesis factor 2)
- RHOC (ras homolog family member C)
- FAM117A (family with sequence similarity 117 member A)
- RPL8 (ribosomal protein L8)
- CSNK2A1 (casein kinase 2 alpha 1)
- CDKN1A (cyclin dependent kinase inhibitor 1A)
- HM13 (histocompatibility minor 13)
- LAPTM4B (lysosomal protein transmembrane 4 beta)
- CDAN1 (codanin 1)
- CRNKL1 (crooked neck pre-mRNA splicing factor 1)
- HAUS5 (HAUS augmin like complex subunit 5)
- JAK1 (Janus kinase 1)
- DPM3 (dolichyl-phosphate mannosyltransferase subunit 3, regulatory)
- HNRNPM (heterogeneous nuclear ribonucleoprotein M)
- RPS28 (ribosomal protein S28)
- RAB11A (RAB11A, member RAS oncogene family)
- FBXO3 (F-box protein 3)
- WDTC1 (WD and tetratricopeptide repeats 1)
- QNG1 (Q-nucleotide N-glycosylase 1)
- RGS19 (regulator of G protein signaling 19)
- APBB1IP (amyloid beta precursor protein binding family B member 1 interacting protein)
- KMT5C (lysine methyltransferase 5C)
- SRRT (serrate, RNA effector molecule)
- ATP5MJ (ATP synthase membrane subunit j)
- SLK (STE20 like kinase)
- RAB11B (RAB11B, member RAS oncogene family)
- DERL2 (derlin 2)
- ASCC1 (activating signal cointegrator 1 complex subunit 1)
- MT3 (metallothionein 3)
- GDI2 (GDP dissociation inhibitor 2)
- POLR2A (RNA polymerase II subunit A)
- APIP (APAF1 interacting protein)
- ANTKMT (adenine nucleotide translocase lysine methyltransferase)
- MOB1A (MOB kinase activator 1A)
- NUDT1 (nudix hydrolase 1)
- SMC4 (structural maintenance of chromosomes 4)
- PDCD7 (programmed cell death 7)
- DNAJB11 (DnaJ heat shock protein family (Hsp40) member B11)
- UBXN4 (UBX domain protein 4)
- PCYOX1 (prenylcysteine oxidase 1)
- ARHGAP1 (Rho GTPase activating protein 1)
- RPS5 (ribosomal protein S5)
- CIAO1 (cytosolic iron-sulfur assembly component 1)
- RPAP1 (RNA polymerase II associated protein 1)
